microRNA set: Jup
Species: Mus musculus
Database: miEAA, NPInter mature

microRNAs (9):
- mmu-miR-125a-3p
- mmu-miR-1894-3p
- mmu-miR-1904
- mmu-miR-214-3p
- mmu-miR-470-3p
- mmu-miR-532-3p
- mmu-miR-6901-5p
- mmu-miR-706
- mmu-miR-761
